Organism: Homo sapiens
Source: Enrichr library ARCHS4 TFs Coexp
Set type: genes whose expression correlates most with the named gene across public RNA-seq samples
Resource: http://amp.pharm.mssm.edu/archs4

Genes (299):
AC000367.1, AC009963.6, AC009967.3, AC083899.1, AC093850.1, AC241585.1, AC245100.1, ACAP1, ACTBP2, ACTBP6, ACTG1P15, AD000671.6, AKNA, AMFR, ANAPC16, ANKRD44, AP000295.9, AP000936.1, APBB1IP, APOBEC3D, APOOL, ARHGAP15, ARHGAP25, ARHGAP30, ARHGAP45,
ARHGAP9, ARHGDIB, ARHGEF1, ARL13A, ARRDC1, ASTE1, ATM, B2M, BTG1, BTN3A1, BTN3A3, C16orf54, C8orf74, CA5B, CARD11, CARD8, CASP4, CASP8, CATIP, CCDC159, CCDC88C, CCNDBP1, CCR2, CCR6, CD200R1,
CD247, CD28, CD300A, CD300LF, CD3E, CD5, CD52, CD53, CD6, CD69, CD7, CD96, CDC42SE1, CENPCP1, CLEC2D, CNOT6L, COA8, CTD-2022H16.3, CTSW, CXCR4, CYTH4, CYTIP, DAZAP2, DCUN1D4, DEF6,
DENND2D, DNAL1, DOCK10, DOCK8, DPH6, DUSP1, DUXAP7, EEF1A1P36, EIF4A1P4, EMB, ERICH6, ERN1, ETS1, EVL, FAM184B, FAM78A, FGD3, FIP1L1, FKBP2, FOS, FYB1, GABRA3, GIMAP1, GIMAP2, GIMAP4,
GIMAP5, GIMAP6, GPR65, GPSM3, GVINP1, HCLS1, HLA-E, HLA-J, HMGB1P26, HMGN1P28, ICAM3, ICOS, IFNAR2, IGFLR1, IKZF1, IL16, IL18RAP, IL23R, IL27RA, IL2RB, IL2RG, IL7R, INPP5D, ITGAL, ITK,
JAK3, JAML, KCNA3, KLF6, KLRB1, KLRC1, KLRC4-KLRK1, KLRF2, KLRK1, KRT86, KRT8P48, KXD1, LAIR1, LAT, LAT2, LCP2, LIMD2, LSP1, LST1, LTB, MAT2B, MBNL1, MEFV, MPPE1, MPZL3,
MTATP6P2, MTCO1P53, MTCYBP18, NCR2, NCR3, NDUFAF4P1, NEK8, NFKBIA, NLRC3, NLRC5, NSMCE1, OSTF1, PA2G4P4, PAFAH2, PARP8, PEF1, PIGO, PIK3CD, PIK3IP1, PLEKHF1, PREB, PRF1, PRKCH, PRSS40A, PSD4,
PSMB9, PSME2P2, PSTPIP1, PTGDR, PTPN22, PTPN7, PTPRC, PTPRCAP, PYHIN1, R3HDM2P2, RAC2, RAPGEF6, RASA2, RASAL3, RASGRP1, RASSF5, REL, RHOH, RIPOR2, RNF168, RP1-241P17.4, RP1-317E23.6, RP11-1094M14.8, RP11-12M9.4, RP11-200A13.2,
RP11-201K10.3, RP11-217O12.1, RP11-231P20.2, RP11-267J23.1, RP11-274E7.2, RP11-289K10.1, RP11-353H3.1, RP11-355K23B.1, RP11-44F14.1, RP11-460I13.6, RP11-51L5.2, RP11-599B13.6, RP11-618N24.1, RP11-693N9.2, RP11-705C15.2, RP11-815N9.2, RP11-95M15.2, RP3-499B10.3, RP4-765C7.2, RP5-1057J7.1, RP5-1120P11.4, RP5-854E16.2, RPL23AP19, RPL23AP61, RPL23AP96,
RPL29P11, RPL29P12, RPL31P7, RPL7AP57, RPS14P8, RPS15AP11, RPS15AP24, S100A11P2, SASH3, SDHDP2, SELL, SEMA4D, SENP3-EIF4A1, SENP7, SEPTIN1, SH2D1B, SIDT1, SIGLEC7, SKAP1, SLA, SLC25A45, SLFN12L, SMCR8, SNX20, SP100,
SP110, SP140L, SRSF5, ST3GAL4, STAP1, STK17A, STK17B, STK4, SYTL1, TAPBPL, TBC1D10C, TBCAP3, TCF7, THEMIS, TMC6, TMC8, TMEM154, TMIGD2, TNFAIP3, TNFRSF18, TNFSF11, TNFSF13B, TNFSF4, TRABD2A, TRAF3IP3,
TRAF5, TRAT1, TRBC1, TRBC2, TRDC, TRMT2B, TSC22D3, TXK, TXNIP, UQCRFS1, WHAMMP3, WIPF1, XXBAC-BPG111L9.8, XXBAC-BPG248L24.12, YWHAQP6, ZAP70, ZBP1, ZBTB7A, ZFP36, ZNF101, ZNF169, ZNF428, ZNF831, ZNFX1

Gene set: SCML4 human tf ARCHS4 coexpression
